Disease: acromegaly
Species: Mus musculus
Database: Alliance of Genome Resources disease annotations
Description: A disease of metabolism that has material basis in excessive growth hormone production which results in enlargement located in limb.
Identifier: DOID:2449
Synonyms: Inappropriate GH Secretion Syndrome (Acromegaly); Inappropriate Growth Hormone Secretion Syndrome (Acromegaly); somatotropin hypersecretion syndrome (acromegaly); somatotropin hypersecretion syndromes (acromegaly)
Parent terms: is a hyperpituitarism; is a Endocrine Bone Diseases
Evidence codes: IEA electronic annotation

Associated genes (1):
- Mapt (microtubule-associated protein tau): implicated via orthology, IEA based on Mapt (Rno)
